Organism: Schizosaccharomyces pombe
Source: PomBase single-locus phenotype annotations

Genes whose perturbation gives this phenotype (2):
- upf1 (ATP-dependent RNA helicase Upf1): upf1delta (deletion, gel electrophoresis) PMID:16914721; upf1delta (deletion, transcript expression level) PMID:20360683
- upf2: upf2-4GH1 (amino_acid_mutation, Not assayed or wild type, transcript expression level) PMID:11073994; upf2delta (deletion, transcript expression level) PMID:20360683; upf2-4GH2 (amino_acid_mutation, Not assayed or wild type, transcript expression level) PMID:11073994

Phenotype: decreased nonsense-mediated decay
A cellular process phenotype observed in the vegetative growth phase of the life cycle in which the degradation of messenger RNA (mRNA) molecules that contain nonsense mutations is decreased.
Identifier: FYPO:0003917
Synonyms: decreased NMD; decreased nonsense-mediated decay during vegetative growth; decreased nuclear-transcribed mRNA catabolic process, nonsense-mediated decay; reduced nonsense-mediated decay
Parent terms: is a abnormal nonsense-mediated decay
